Gait Ataxia
Rattus norvegicus, Rat Genome Database disease ontology annotations

Impairment of the ability to coordinate the movements required for normal ambulation (WALKING) which may result from impairments of motor function or sensory feedback. This condition may be associated with BRAIN DISEASES (including CEREBELLAR DISEASES and BASAL GANGLIA DISEASES); SPINAL CORD DISEASES; or PERIPHERAL NERVOUS SYSTEM DISEASES.

Identifier: DOID:9002563
Synonyms: Ataxia of Gait; Cerebellar Gait; Cerebellar Gait Ataxia; Cerebellar Gait Ataxias; Cerebellar Gaits; Gait Ataxias
Parent terms: is a Ataxia; is a Neurologic Gait Disorders
Child terms with annotated genes: Neurodevelopmental Disorder with Seizures and Speech and Walking Impairment (1)
Evidence codes: IAGP association of genotype and phenotype; ISO sequence orthology

Genes annotated directly (74):
- Adcy5 (adenylate cyclase 5): ISO from ClinVar PMID:11310626
- Ankrd17 (ankyrin repeat domain 17): ISO from ClinVar PMID:25741868
- Arsa (arylsulfatase A): ISO from ClinVar PMID:25741868
- Atm (ATM serine/threonine kinase): ISO from ClinVar PMID:11889466
- Atp1a3 (ATPase Na+/K+ transporting subunit alpha 3): ISO from ClinVar PMID:14499619
- Atp8a2 (ATPase phospholipid transporting 8A2): ISO from ClinVar PMID:25741868
- Atxn7 (ataxin 7): ISO from CTD PMID:25664129
- Cacna1b (calcium voltage-gated channel subunit alpha1 B): ISO from ClinVar PMID:25741868
- Cacna1g (calcium voltage-gated channel subunit alpha1 G): ISO from ClinVar PMID:25741868
- Cacna1h (calcium voltage-gated channel subunit alpha1 H): ISO from ClinVar PMID:25741868
- Chat (choline O-acetyltransferase): ISO from ClinVar PMID:25741868
- Chchd10 (coiled-coil-helix-coiled-coil-helix domain containing 10): ISO from ClinVar PMID:24934289
- Chrnb1 (cholinergic receptor nicotinic beta 1 subunit): ISO from ClinVar PMID:17576681
- Col4a1 (collagen type IV alpha 1 chain): ISO from ClinVar PMID:23225343
- Ctsa (cathepsin A): ISO from ClinVar PMID:25741868
- Cyp27a1 (cytochrome P450, family 27, subfamily a, polypeptide 1): ISO from ClinVar PMID:10406988
- Ddx3x (DEAD-box helicase 3, X-linked): ISO from ClinVar PMID:27159028
- Des (desmin): ISO from ClinVar PMID:25741868
- Ebf3 (EBF transcription factor 3): ISO from ClinVar PMID:25741868
- Eif2b5 (eukaryotic translation initiation factor 2B subunit epsilon): ISO from ClinVar PMID:25741868
- Ext1 (exostosin glycosyltransferase 1): ISO from ClinVar PMID:10713884
- Fa2h (fatty acid 2-hydroxylase): ISO from ClinVar PMID:15337768
- Frmd5 (FERM domain containing 5): ISO from ClinVar PMID:25741868
- Gch1 (GTP cyclohydrolase 1): ISO from ClinVar PMID:15390021
- Grin2a (glutamate ionotropic receptor NMDA type subunit 2A): ISO from ClinVar PMID:25741868
- Hars1 (histidyl-tRNA synthetase 1): ISO from ClinVar PMID:25741868
- Hibch (3-hydroxyisobutyryl-CoA hydrolase): ISO from ClinVar PMID:17160907
- Ifih1 (interferon induced with helicase C domain 1): ISO from ClinVar PMID:25620204
- Itsn1 (intersectin 1): ISO from ClinVar PMID:25741868
- Kbtbd13 (kelch repeat and BTB domain containing 13): ISO from ClinVar PMID:25741868
- Kcna3 (potassium voltage-gated channel subfamily A member 3): ISO from ClinVar PMID:25741868
- Kcnc3 (potassium voltage-gated channel subfamily C member 3): ISO from ClinVar PMID:28492532
- Kcnq2 (potassium voltage-gated channel subfamily Q member 2): ISO from ClinVar PMID:25741868
- Kctd7 (potassium channel tetramerization domain containing 7): ISO from ClinVar PMID:25741868
- Kif1a (kinesin family member 1A): ISO from ClinVar PMID:25741868
- Lhx2 (LIM homeobox 2): ISO from ClinVar PMID:25741868
- Mast3 (microtubule associated serine/threonine kinase 3): ISO from ClinVar PMID:25741868
- Mecr (mitochondrial trans-2-enoyl-CoA reductase): ISO from ClinVar PMID:17576681
- Mfsd8 (major facilitator superfamily domain containing 8): ISO from ClinVar PMID:17564970
- Mme (membrane metallo-endopeptidase): ISO from ClinVar PMID:16199547
- Myo7a (myosin VIIA): ISO from ClinVar PMID:25404053
- Myt1l (myelin transcription factor 1-like): ISO from ClinVar PMID:25741868
- Npc1 (NPC intracellular cholesterol transporter 1): ISO from ClinVar PMID:10521290
- Nubpl (NUBP iron-sulfur cluster assembly factor, mitochondrial): ISO from ClinVar PMID:20818383
- Pafah1b1 (platelet-activating factor acetylhydrolase 1b, regulatory subunit 1): ISO from ClinVar PMID:11115846
- Phactr1 (phosphatase and actin regulator 1): ISO from ClinVar PMID:25741868
- Pigg (phosphatidylinositol glycan anchor biosynthesis, class G): ISO from ClinVar PMID:25741868
- Pla2g6 (phospholipase A2 group VI): ISO from ClinVar PMID:16783378
- Pnpla6 (patatin like domain 6, lysophospholipase): ISO from ClinVar PMID:25033069
- Polg (DNA polymerase gamma, catalytic subunit): ISO from ClinVar PMID:15477547
- Polr3a (RNA polymerase III subunit A): ISO from ClinVar PMID:21855841
- Pura (purine rich element binding protein A): ISO from ClinVar PMID:25741868
- Pus7 (pseudouridine synthase 7): ISO from ClinVar PMID:25741868
- Rab11a (RAB11a, member RAS oncogene family): ISO from ClinVar PMID:25741868
- Rab3a (RAB3A, member RAS oncogene family): ISO from ClinVar PMID:25741868
- Rfc1 (replication factor C subunit 1): ISO from ClinVar PMID:25741868
- Rint1 (RAD50 interactor 1): ISO from ClinVar PMID:25741868
- Rnu4-2 (RNA, U4 small nuclear 2): ISO from ClinVar PMID:25741868
- Rogdi (rogdi atypical leucine zipper): ISO from ClinVar PMID:25741868
- Scn2a (sodium voltage-gated channel alpha subunit 2): ISO from ClinVar PMID:25741868
- Sdha (succinate dehydrogenase complex flavoprotein subunit A): ISO from ClinVar PMID:20484225
- Slc2a1 (solute carrier family 2 member 1): ISO from ClinVar PMID:21555602
- Snapc4 (small nuclear RNA activating complex, polypeptide 4): ISO from ClinVar PMID:36965478
- Spg11 (SPG11 vesicle trafficking associated, spatacsin): ISO from ClinVar PMID:18079167
- Sptbn2 (spectrin, beta, non-erythrocytic 2): ISO from ClinVar PMID:25741868
- Stub1 (STIP1 homology and U-box containing protein 1): ISO from ClinVar PMID:24719489
- Syne1 (spectrin repeat containing nuclear envelope protein 1): ISO from ClinVar PMID:25741868
- Tango2 (transport and golgi organization 2 homolog): ISO from ClinVar PMID:25741868
- Tuba1a (tubulin, alpha 1A): ISO from ClinVar PMID:18414213
- Uchl1 (ubiquitin C-terminal hydrolase L1): ISO from ClinVar PMID:25741868
- Vamp2 (vesicle-associated membrane protein 2): ISO from ClinVar PMID:25741868
- Wwox (WW domain-containing oxidoreductase): IAGP PMID:17803050
- Wwox<lde>: IAGP PMID:17803050
- Yars1 (tyrosyl-tRNA synthetase 1): ISO from ClinVar PMID:25741868

Genes annotated directly: ISO from ClinVar (12):
Dock3 Fitm2 Stxbp1 Med13l Tcf20 Wdr45 Pmpcb Huwe1 Tcf4 Mboat7 Kcnt1 Elovl4

Further genes annotated to more specific terms (1):
- Dhps (deoxyhypusine synthase)
